# AC097721.2

Organism: Homo sapiens
Source: miEAA, NPInter mature

microRNAs (4):
- hsa-miR-30b-3p
- hsa-miR-30d-3p
- hsa-miR-30e-3p
- hsa-miR-543
